GALK1 (Homo sapiens): relations recorded in curated interaction databases

GALK1 interacts with AGO4 (IntAct/BioGRID) [PMID 19167051]; AGR2 (BioGRID) [PMID 30575818]; AMBRA1 (BioGRID) [PMID 30166453]; APP (BioGRID) [PMID 21832049]; ASB14 (BioGRID) [PMID 24337577]; ATG9A (BioGRID) [PMID 34369648]; B2M (IntAct) [PMID 28169297]; BAG3 (BioGRID) [PMID 23824909]; BAP1 (BioGRID) [PMID 35446349]; BCL2L14 (IntAct/BioGRID) [PMID 30833792]; BRD1 (BioGRID) [PMID 31753913]; BRD7 (BioGRID) [PMID 30940648]; CBFB (BioGRID) [PMID 26344197]; CCNF (BioGRID) [PMID 36114006]; CD9 (IntAct) [PMID 23289620]; CFTR (IntAct/BioGRID) [PMID 26618866, 36012204]; CKMT1A (BioGRID) [PMID 26344197]; CKMT1B (BioGRID) [PMID 26344197]; CLEC14A (BioGRID) [PMID 23979707]; CLEC16A (BioGRID) [PMID 36538041]; CLPP (BioGRID) [PMID 32628020]; CTBP2 (BioGRID) [PMID 30585266]; CUL3 (IntAct/BioGRID) [PMID 21145461, 35563538]; CYLD (BioGRID) [PMID 27591049]; DLD (IntAct/BioGRID) [PMID 29128334].
GALK1 interacts with DMWD (IntAct/BioGRID) [PMID 19615732]; DNAH12 (BioGRID) [PMID 24337577]; ECT2 (BioGRID) [PMID 22990118]; EGLN3 (BioGRID) [PMID 26972000]; ESR1 (IntAct) [PMID 25604459]; EZH2 (BioGRID) [PMID 36517590]; FBXO6 (BioGRID) [PMID 22268729]; FBXW11 (BioGRID) [PMID 25515538]; FBXW7 (BioGRID) [PMID 29346117, 33658012]; FOXRED2 (IntAct/BioGRID) [PMID 22119785]; GALM (BioGRID) [PMID 26344197]; GEM (IntAct/BioGRID) [PMID 30833792]; GORASP1 (BioGRID) [PMID 33961781]; HSCB (IntAct/BioGRID) [PMID 28380382]; KIF23 (BioGRID) [PMID 31586073]; L3MBTL1 (IntAct/BioGRID) [PMID 27705803]; LRRK2 (IntAct) [PMID 31046837]; MCCC1 (BioGRID) [PMID 26264872]; MOSPD2 (IntAct) [PMID 29858488]; MYC (BioGRID) [PMID 29467282]; NMRAL1 (BioGRID) [PMID 31796584]; OTUD4 (IntAct/BioGRID) [PMID 19615732]; OTULIN (BioGRID) [PMID 36398858]; P2RY6 (IntAct/BioGRID) [PMID 30833792]; PHB1 (BioGRID) [PMID 27025967].
GALK1 interacts with PLEKHA4 (BioGRID) [PMID 31091453]; PNRC2 (IntAct/BioGRID) [PMID 32296183]; PRKN (BioGRID) [PMID 35256949, 35509820, 35987950]; RAF1 (BioGRID) [PMID 36244648]; RHOF (BioGRID) [PMID 31871319]; RMC1 (IntAct/BioGRID) [PMID 33144569]; RNF113A (BioGRID) [PMID 35819319]; RUFY1 (BioGRID) [PMID 36282215]; SCLT1 (IntAct/BioGRID) [PMID 26638075]; SEMA4B (BioGRID) [PMID 35831314]; SLC16A11 (IntAct) [PMID 28666119]; SP100 (BioGRID) [PMID 31753913]; SPATA13 (IntAct/BioGRID) [PMID 27107012]; SPHK1 (IntAct) [PMID 25216046]; SPRTN (BioGRID) [PMID 33567341]; STYXL1 (BioGRID) [PMID 28675297]; SUMO2 (BioGRID) [PMID 32786267]; TIPARP (BioGRID) [PMID 35439318]; TMEM25 (BioGRID) [PMID 33961781]; TNFRSF10A (IntAct/BioGRID) [PMID 30833792]; TRIM67 (BioGRID) [PMID 36215168]; VAMP5 (IntAct/BioGRID) [PMID 30833792]; VCAM1 (IntAct) [PMID 22623428]; VCL (BioGRID) [PMID 35831314]; WWOX (BioGRID) [PMID 30619736].
GALK1 interacts with ZNF746 (BioGRID) [PMID 25315684]; ZRANB1 (BioGRID) [PMID 35944360].